Organism: Mus musculus
Source: Gene Ontology annotations
Aspect: biological process
Evidence codes: IBA biological aspect of ancestor

Genes annotated directly (1):
- Sars2 (seryl-aminoacyl-tRNA synthetase 2): involved in, IBA

GO term: mitochondrial seryl-tRNA aminoacylation
The process of coupling serine to seryl-tRNA in a mitochondrion, catalyzed by seryl-tRNA synthetase. In tRNA aminoacylation, the amino acid is first activated by linkage to AMP and then transferred to either the 2'- or the 3'-hydroxyl group of the 3'-adenosine residue of the tRNA.
Identifier: GO:0070158
Parent terms: is a seryl-tRNA aminoacylation; is a tRNA aminoacylation for mitochondrial protein translation
